Gene list: LI7
Species: Homo sapiens
Database: Harmonizome dataset DepMap CRISPR Gene Dependency
Description: Hepatocellular Carcinoma cell line (Cancer Dependency Map)
Link: https://depmap.org/portal/cell_line/ACH-000471
Set type: cell line
Association: gene-cell line associations by sensitivity of cell line to gene knockdown
Measurement: relative cell proliferation

Genes (467):
FHIP2A, SEMA4B, SQSTM1, NDST1, PLEKHA5, PDZD11, EPS8, ACTN4, SLC10A7, MRGPRF, FNDC3B, MYADM, SYAP1, RPGR, UBALD1, AVL9, HS2ST1, ID2, TRAPPC12, CERT1, SLC39A9, TECRL, PPP1R12C, MFAP5, CPPED1,
SALL2, PAN3, HNRNPAB, TXNDC15, AQP6, GLCE, CARMIL1, BTBD3, TP53BP2, PGRMC2, AP1M1, TRIM6, TMEM106C, RNASE1, EHD1, PPARG, B3GALT6, FRS2, OR5I1, SLC38A4, PIP4P1, TRAF1, ONECUT2, ARF3, ZNF354C,
PAK4, SPAG9, ZEB1, BICC1, NEURL4, SSR3, FUT8, TLE3, TMED7, CFP, SUPT3H, TMEM229B, SCGB3A1, TM9SF3, DRC2, ADCY5, OR10AD1, QKI, OR51B4, SUPT7L, CLRN3, CRAT, MEIS2, DCBLD1, NFKBIB,
ARHGAP1, PDLIM7, FIBCD1, MARCHF6, GARIN6, SSR1, MYO5A, TAS2R46, SLFN14, CDH2, INTU, ASF1A, MTMR14, SPTLC2, ZNF772, RAPGEF3, WASF2, EMC10, COL2A1, FOXE3, VDR, MARK3, EIPR1, IRF3, CDYL,
BTN1A1, COG5, BZW1, KRT19, TMEM165, TM4SF1, OR10G3, GRM6, UBN2, FAXDC2, ZNF681, DYNC1LI2, ALG6, MCTS1, NCEH1, TRMT13, OR10A2, TSR3, GOSR1, PRKCI, PIGV, SPRING1, B3GAT3, NFE2L2, NIT2,
LGALS2, ELOVL1, ALKBH8, RAB1A, SPP1, MKNK1, RER1, FMNL3, TBK1, EXT2, MAP1B, UBXN11, FAM186A, LARP4B, RBM27, PAN2, DZIP1, KCNH2, FGFR1, ALG5, NXT2, ZW10, SUCO, RNF220, NOX4,
DCAF15, HAPLN4, GFOD1, IQCJ, COMMD1, OR7A5, OR52N2, VPS4B, TNS3, SREBF2, SYTL5, ROPN1B, SMCP, MTX2, CELSR1, ROBO4, STEAP3, USP11, ADGRE5, CEBPE, MBLAC2, GOLM1, SCRN1, ADGRL1, CLCN1,
TMEM63A, MXI1, TEAD2, CDRT15L2, ALG8, UGT2B28, CLEC16A, DEGS1, GSG1L, MAPRE3, PRSS37, PIGU, SSR2, PHF2, MAGT1, FAM3A, SEC23IP, CLEC2D, HCRT, SLC22A16, UGCG, MTCH2, NKAPD1, PHYHD1, SRARP,
PFN4, OR4K15, GZF1, C15orf61, HILPDA, FAM171A2, KRTAP3-3, TMEM207, REC8, C1QL4, QPCT, SLC38A10, OR4E2, MESD, RAPGEF4, MICAL2, TGM4, TBPL1, OAZ2, ACP3, COG6, USF1, DIRAS1, OR8D4, OR6V1,
MGAT1, SRD5A3, TM2D1, B3GLCT, OR2M5, MME, HDAC8, C8A, JMJD4, TM9SF2, RBM18, RDH12, NINL, PAXIP1, DIAPH3, SHOC2, CABIN1, C6orf52, CYFIP1, PRAMEF1, PKD2L2, PUS7L, ATXN7L3, TMEM115, LIMS2,
TRAPPC13, SKIDA1, PTAR1, ZNF99, FOXK1, TAGLN2, HIC1, C19orf25, LRRC18, SEPTIN2, SLC35A2, CAB39, OBSCN, PAGR1, B3GNT2, ATP1A4, TRPC6, STT3A, GANAB, ARL1, CTTNBP2NL, CERS2, UGP2, LMBR1L, MLX,
PATJ, MED25, SLC35B2, EXTL3, TREML4, NEIL1, USH1G, PJVK, UBAC1, BCL10, XYLT2, SPNS1, PARD6B, COG7, SLC22A14, GLIPR1, PMM2, C1QTNF4, TPRN, NXPH4, COIL, TATDN2, PLAGL2, RANBP3, PARD3,
SH3D19, ZNF16, ABI1, PCNX1, DHX35, LRAT, DPM2, ANKRD13C, CISD3, KRTAP9-9, CORT, CTXN3, ELMO2, NCK1, CLEC11A, PRMT9, DPEP3, LCOR, MARK4, SCAF1, TM9SF4, CAMKK1, NELL2, DNMT3A, SS18,
SPMIP5, ADAM33, GIT1, LILRB5, TBC1D12, NONO, PLSCR4, SPATS2, C3orf38, USP42, IFIH1, OAS3, OSM, ZNF562, MBD3L1, DOCK5, GCC1, CC2D2B, ASB8, UGT8, OSGEPL1, RNASE12, STAP2, DOK3, H2AP,
ZNF98, TNNI3K, TENT5A, PI4KB, B4GALT7, ZNF473, PLCL2, CTNNA1, JTB, KDM5B, BPIFB3, SLC25A12, DNAJC18, MINDY2, CHD8, ICMT, SPECC1L, PGM3, DIXDC1, SYTL2, MYOM3, EMC6, PTGDS, PIGH, TRAPPC2L,
SAMD4B, MMD, PPP2R5D, RMC1, TADA1, OR52K1, DUSP2, ZNF91, DYNC1LI1, HSPA13, ZNF726, SFMBT2, PAQR7, OCEL1, RALGPS2, MPI, LIFR, RBM24, DYNC2I2, GPR32, COG2, PSD3, MRTFA, HTR3A, GPR6,
VPS36, STAG2, LMCD1, RBBP9, LENG8, IQSEC1, LDHAL6A, OTUD6B, MICU2, RAPGEF1, UBE2G2, PIK3C2A, HOXA1, VAMP1, DRAP1, CHFR, CHRNB1, PRPF40B, NUDT3, TRIO, IFRD2, PIGK, TM7SF3, GET4, COG4,
TMEM82, SELENOI, TFCP2L1, CXCL11, JUN, NFRKB, CFAP96, IL18R1, PPDPF, CENPV, SLC7A5, CEP350, OR8S1, ZNF730, MAFG, SLC35C1, TAP2, PKN2, VEZT, ZNF799, UXS1, WBP4, SACK1F, ACP4, B3GALT4,
NGB, GREB1, OR2D3, ZNF813, OR4C11, DEFB127, CLEC1B, ARHGEF7, JAK1, TUBD1, PXDN, PCYT2, SH2D4A, ZNF621, SYNDIG1, TCAF1, JHY
